Transcription factor: ZBTB8A (zinc finger and BTB domain containing 8A)
Species: Homo sapiens
Database: ChEA3 tissue library, ovary
Content: genes co-expressed with the factor in samples of this tissue

Co-expressed genes (300):
SLC35E3, ZNF26, MYLK3, SSTR2, LRRC57, C4orf36, TRIM72, WDPCP, HELB, KLRD1, SAG, TOGARAM2, FAM221A, NOPCHAP1, ADAMTSL3, HNRNPA1P54, ASB3, ASTN2, CCDC122, PCDHA4, L2HGDH, RPAP2, MORC4, BLOC1S6, CYB5R5,
CLN5, TMEM45A, OPHN1, TBC1D8B, ZNF506, RP11-44M6.3, NDUFV3, MROH7, ZC3H11D, MIPOL1, MPV17L, TSPAN10, GABPB2, DPPA4, NUPR1, FRK, GNRHR2, FAM228B, KIAA1328, LRMDA, NEGR1, ADAMTS4, PEX26, FAM241A, METTL2B,
CDKL5, IGHVII-30-43, ZNF66, STK33, AC092933.4, ZNF397, CCDC125, RP11-814E24.1, ZBTB25, YIPF4, TMEM192, NECTIN4-AS1, TMEM212, ADAM32, FSIP2, MAB21L3, REXO1L1P, ODF2L, CFAP69, ZNF445, CTB-159G17.3, CYSLTR1, C12orf76, AL691477.1, INTU,
AP4S1, MTRFR, RPS6KA5, ALG14, ATP9B, BTBD7P1, HLA-DQA1, CACNA1A, KPNA5, FGF13, AGO3, AC007347.1, GDPGP1, AL354828.2, AL049794.1, BORCS8, ABCC9, HLA-V, TRMT9B, IGHVII-20-3, POU2AF1, CTB-134H23.3, PIPSL, ZSCAN30, RILPL2,
AC144838.2, PDE12, KCNK6, ATXN3, ZNF670-ZNF695, MTND5P17, ZNF101, SKINT1L, HINFP, AC004824.1, AC004824.2, RASEF, ACTR3BP2, ARMC10, ZNF383, ZNF382, SOD2, DDHD1, THAP6, TCTN1, RP11-307A17.2, NIBAN3, NEDD4, ZNF556, ALG11,
RP11-124L9.2, KCNB1, PGBD4, ZNF844, CFLAR, ZNF37BP, RP11-286N22.8, AL353898.1, CT476828.21, CT476828.5, AC131263.1, AC073657.1, AC073333.1, CYP3A5, EPB41L4A, ZNF585B, LRTOMT, ORAI2, SLC4A1APP2, TAF8, ZNF674, BTBD19, RP11-59E19.3, NPM1P40, TCEANC2,
ZPR1, OR7D2, RP11-38O23.4, MTCO1P49, AC009060.1, CFAP53P1, ADGRD2, TCAF2, MTND6P14, PEAK1, ATP10B, USP8, MORN3, AL645728.1, ZNF8, CA5A, PLA2G4C, CLN3, ZC3H8, TMEM266, HOOK3, AC090154.1, ZKSCAN3, PCSK5, CCNT2P1,
CACNA1D, ZNF791, CTA-369K23.1, USP33, SLC24A4, CCT6B, SFI1, MTCYBP15, RP11-111M22.2, RNF125, SH2D3A, AC009299.4, SULT1B1, AC018717.2, ZNF169, ZNF554, HEMK1, SLC38A6, ZNF273, LSAMP, KLLN, AC073065.3, SEPTIN7P2, MTND2P20, MTND2P7,
AC019109.1, TMEM182, PRR19, LCLAT1, MTND2P33, SLC28A2, TRIM73, ZNF426, CEACAM22P, MPTX1, MPLKIP, RP11-566K19.12, FTO, RP11-74M13.4, RP11-809N15.3, ORC4, PPP1R26P3, RAD51D, MTND5P18, RP11-740C1.2, HMGB1P39, RP11-153M7.3, CCL5, PCDHB1, HHLA2,
BCAS4, SERTAD4BP, DUX4L19, AC110926.4, RP11-335L23.2, CT476828.20, ZNF557, ZNF321P, ZNF519, ZNF785, MTND2P22, ZNF124, NANOG, USHBP1, ZNF726, MDM4, AL596220.1, AC008072.1, LDHAL6CP, MSH5, DAPK2, SPATA6L, ZNF665, POU5F2, TACC2,
MTO1, BCL2L14, CNKSR3, NKAP, APOL4, MED28, MTCO1P47, ZNF527, ZNF587, RP11-68D16.2, PSG2, ZBTB8B, SGO1P2, P2RX4, RASGRP3, PLEKHA3, OLA1P3, CYB5R4, KCNE4, KYNU, RP11-189G24.2, CCDC90B, AC093826.1, MTND6P15, SGK3,
CFAP54, AL132640.1, TRIM22, BTBD9, KIR3DX1, MTND2P15, XPNPEP3, RP11-362I1.2, FMO10P, ZNF154, HYKK, LYRM7, TCF23, ABRAXAS1, ABHD18, ZNF713, INO80C, TSLIG3C, ZNF546, GTF2IP7, TMEM213, CHP2, ATAD3C, CFAP251, ZNF490
